Relations of Homo sapiens ZNF322 in MSigDB transcription factor motif sets, through Pathway Commons

ZNF322 has its expression controlled by ELK1; ETS1; GABPA; GABPB1; GABPB2; NRF1.